ZNF470 (zinc finger protein 470)
Homo sapiens, ChEA3 tissue library, brain

Content: genes co-expressed with the factor in samples of this tissue

Co-expressed genes (300):
TRAV12-2, AC006960.5, RPL12P20, RBP2, HACD4, LSM3P5, SPPL2A, RP11-1275J23.3, RANP3, ANKRD36, ZFP69, ACTR3B, HTN1, CAND1, MECOM, B4GALNT2, TMEM212, BBOF1, HELZ, CYSLTR1, EPHA7, ZNF577, XAF1, AL023806.1, GOLGA6L6,
ZC3H11D, CCDC125, RPL31P12, WDPCP, SULT1B1, FAM241A, PRDM5, ACSM2A, KLRD1, ACOT11, RPAP2, KYNU, TCAF2, ASB3, ERVW-1, SHISA9, KCNE4, MARCHF10, FRK, CCNE1, SPATA6L, GALR1, ASTN2, ABCA9, AKR1B15,
NR2E1, ADAM32, ATP9B, AP002962.1, PATE4, NEDD4, ARHGAP15, BLOC1S6, WFDC11, TRIM33, C4BPB, ANKRD36C, SFT2D2, MIPOL1, KPNA5, HYDIN2, FSIP2, CFAP69, NME7, PARP15, FAM228B, VEPH1, TBC1D8, FER1L5, REL,
RPL7L1P1, ANKRD36BP2, RP11-749H20.3, FBXO15, MYLK3, TIGD1, HAAO, CCDC30, CAPS2, RDH16, EPPIN, CFLAR, GADL1, NOPCHAP1, ODF2L, TMEM45A, CNTNAP3B, RPL7L1P8, RP11-568K15.1, RNPC3, TRAPPC3L, TBC1D8B, SULT1C5P, TTN, ABCA6,
DNAH7, INTU, FMO5, CFAP54, HTN3, AC008072.1, CCDC144A, KIAA1328, ANKRD20A19P, TOGARAM2, RAPH1, DMD, SSX2, ADAMTSL3, GRM7, MORC4, MPV17L, CLN5, RPS6KA5, ABO, APOL4, ZNF471, ANKLE1, NUDT16L2P, ATP10B,
ABCC9, RP11-536C10.3, PPP2R5E, CCDC122, TPTEP1, TGM5, WTIP, PUS7L, SCAI, NPAS3, RYR3, STON2, NUDT19P5, TRPC3, REXO1L1P, BMS1P1, SLFN12L, TPH2, ZSCAN30, NAV3, LRRC7, SOD2, DELEC1, OPHN1, SRD5A1,
SZT2, PIK3C3, ADGRB3, SMG1P1, BMS1P2, RASEF, FTO, TMEM182, ACSM2B, KLF8, ANKRD30B, AL354822.1, SLC38A6, ANKRD36B, RP11-484L7.2, TBC1D32, SPOPL, CTD-2554C21.2, OPRM1, EPHA3, RP11-1070B7.3, CRK, IGFL4, RHOQP1, FCRL5,
ZNF483, EFCAB3, HLA-DQA1, CDKL5, SPTLC3, MAGI2, CCDC88A, EYS, ZNF37A, LDHAL6CP, CCDC169, CEP295, CTCFL, PNISR, OR4A14P, PCDHA9, DST, RP11-124L9.2, VPS13C, CYP3A5, CH17-478G19.2, UNC80, KCNV1, LRRC2, ZNF736,
KMT2C, CSMD3, LINC02898, AP000769.1, CASP14, ZNF37BP, MYOM3, OCLN, SHC4, CSMD1, PIAS2, RP1-303A1.1, EFCAB6, RP11-386I23.1, SLC2A11, KIR3DX1, CCDC144BP, MCF2L2, NXNL2, RP11-12A20.7, CSPG4P12, REDIC1, VPS13B, SMG1, TMEM270,
C8orf34, ZNF382, RP11-153M7.3, OPRD1, SNTG1, LRP1B, CPLANE1, TRIM31, AC024560.3, WHAMMP3, PLEKHA5, MYORG, CYB5R4, TRAPPC11, RP1-76C18.1, MGAT4EP, NTRK3, RP11-455G16.1, MBD5, POLR1HASP, ZNF562, AC004980.9, DNAH6, SLC14A2, DNAJC10,
LYST, PCDH9, NPIPA7, PCDHA4, F2RL3, GXYLT1P3, LRR1, ZNF780A, ORC4, RP11-307A17.2, PCM1, ZNF519, BLTP1, MYCBP2, NAPEPLD, RP11-47I22.4, N4BP2L2, NBEAL1, PPP1R12A, GPR155, BICD1, TAS2R42, VRK1, MID1, ATXN3,
PTPRC, CATSPER2, OLA1P3, GRIA2, AL596220.1, MGAT4C, ITPRID1, GOLGB1, HLA-L, CDO1, CCDC90B, GDAP1, ARID4A, SLC25A46, ZNF638, HERC1, SLC24A4, GPATCH2L, NBEA, C4orf50, SCN1A, UBE3A, ERC2, AHI1, MAGI1
